Gene list: Lung v1-L2-Vascular Smooth Muscle
Species: Homo sapiens
Database: Enrichr library Azimuth 2023
Set type: marker genes of a cell type
Resource: https://azimuth.hubmapconsortium.org/

Genes (9):
FSTL1, TPM1, ACTA2, CFH, CALD1, TAGLN, NEXN, THY1, MYH11
